Gene list: PMC6043822 F6
Species: Homo sapiens
Database: Enrichr library PFOCR Pathways 2023
Study: PMC6043822
Set type: genes read from a pathway figure of a published paper
Resource: https://pfocr.wikipathways.org/

Genes (23):
- ALPL (alkaline phosphatase, biomineralization associated)
- BMP2 (bone morphogenetic protein 2)
- CCN5 (cellular communication network factor 5)
- CCNA2 (cyclin A2)
- CNN3 (calponin 3)
- COL11A1 (collagen type XI alpha 1 chain)
- COL15A1 (collagen type XV alpha 1 chain)
- FLNB (filamin B)
- FLNC (filamin C)
- GAST (gastrin)
- HMMR (hyaluronan mediated motility receptor)
- IGF2 (insulin like growth factor 2)
- KRT18 (keratin 18)
- PCOLCE (procollagen C-endopeptidase enhancer)
- PCOLCE2 (procollagen C-endopeptidase enhancer 2)
- PHLDA1 (pleckstrin homology like domain family A member 1)
- PTGER2 (prostaglandin E receptor 2)
- RCAN1 (regulator of calcineurin 1)
- SMAD3 (SMAD family member 3)
- TGFB1 (transforming growth factor beta 1)
- THBS1 (thrombospondin 1)
- VCAM1 (vascular cell adhesion molecule 1)
- WNT4 (Wnt family member 4)
